# membrane repolarization

Organism: Homo sapiens
Source: Gene Ontology annotations
Aspect: biological process
Evidence codes: IDA direct assay; IEA electronic annotation; IMP mutant phenotype; ISS sequence or structural similarity; NAS non-traceable author statement; TAS traceable author statement

The process in which ions are transported across a membrane such that the membrane potential changes in the repolarizing direction, toward the steady state potential. For example, the repolarization during an action potential is from a positive membrane potential towards a negative resting potential.

Genes annotated directly (14):
- ATP1A1 (ATPase Na+/K+ transporting subunit alpha 1): involved in, IDA PMID:19542013
- ATP1A2 (ATPase Na+/K+ transporting subunit alpha 2): involved in, TAS PMID:23954377
- ATP1B1 (ATPase Na+/K+ transporting subunit beta 1): involved in, IDA PMID:19542013
- ATP1B2 (ATPase Na+/K+ transporting subunit beta 2): involved in, IDA PMID:19542013
- ATP1B3 (ATPase Na+/K+ transporting subunit beta 3): involved in, IDA PMID:19542013
- KCND2 (potassium voltage-gated channel subfamily D member 2): involved in, IDA PMID:14980201; IEA
- KCND3 (potassium voltage-gated channel subfamily D member 3): involved in, NAS PMID:21349352; IDA PMID:21493962; IEA
- KCNE1 (potassium voltage-gated channel subfamily E regulatory subunit 1): involved in, IDA PMID:8900283
- KCNE2 (potassium voltage-gated channel subfamily E regulatory subunit 2): involved in, IDA PMID:10219239
- KCNH2 (potassium voltage-gated channel subfamily H member 2): involved in, IMP PMID:14525949
- KCNIP1 (potassium voltage-gated channel interacting protein 1): involved in, NAS PMID:21349352
- KCNIP2 (potassium voltage-gated channel interacting protein 2): involved in, IDA PMID:14980201
- KCNQ1 (potassium voltage-gated channel subfamily Q member 1): involved in, IEA
- SLC24A4 (solute carrier family 24 member 4): involved in, ISS (occurs in olfactory epithelial cell; part of detection of chemical stimulus involved in sensory perception of smell); IEA

Complexes and other annotated entities (2):
- Kv4.3-KChIP1 channel complex: involved in, NAS PMID:21349352
- Kv4.2-KChIP2 channel complex: involved in, IDA PMID:14980201

Further genes annotated to more specific terms (15):
- KCNJ2 (potassium inwardly rectifying channel subfamily J member 2)
- KCNE3 (potassium voltage-gated channel subfamily E regulatory subunit 3)
- KCNJ3 (potassium inwardly rectifying channel subfamily J member 3)
- KCNA1 (potassium voltage-gated channel subfamily A member 1)
- DLG1 (discs large MAGUK scaffold protein 1)
- SCN2B (sodium voltage-gated channel beta subunit 2)
- KCNA5 (potassium voltage-gated channel subfamily A member 5)
- YWHAE (tyrosine 3-monooxygenase/tryptophan 5-monooxygenase activation protein epsilon)
- KCNN2 (potassium calcium-activated channel subfamily N member 2)
- KCNJ5 (potassium inwardly rectifying channel subfamily J member 5)
- KCNE4 (potassium voltage-gated channel subfamily E regulatory subunit 4)
- KCNJ8 (potassium inwardly rectifying channel subfamily J member 8)
- KCNH6 (potassium voltage-gated channel subfamily H member 6)
- KCNK16 (potassium two pore domain channel subfamily K member 16)
- KCNE5 (potassium voltage-gated channel subfamily E regulatory subunit 5)

Identifier: GO:0086009
Parent terms: is a regulation of membrane potential
Child terms with annotated genes: membrane repolarization during action potential (23); cardiac muscle cell membrane repolarization (21)
